# vagal ganglion 3

Organism: Danio rerio
Source: ZFIN single-gene phenotypes, by affected structure or process
Aspect: zebrafish anatomy

Genes whose perturbation gives this phenotype (1):
- sox32 (SRY-box transcription factor 32): (poorly differentiated) w37Tg + MO1-sox32 ZDB-PUB-140220-17

Identifier: ZFA:0001304
Synonyms: gX3; nodose ganglion 3
Parent terms: is a vagal ganglion
